Organism: Homo sapiens
Source: Orphanet rare diseases and associated genes

Associated genes (1):
- DNMT3A (DNA methyltransferase 3 alpha): disease-causing germline mutation(s) (gain of function), PMID:37517811

Disease: DNMT3A-related microcephalic dwarfism
Identifier: ORPHA:658595
Parent terms: is a Microcephalic primordial dwarfism
